# HOXB1 (homeobox B1)

Organism: Homo sapiens
Source: ChEA3 tissue library, retina
Content: genes co-expressed with the factor in samples of this tissue

Co-expressed genes (300):
NTS, DBX1, GPR50, PHOX2A, SERPINI2, THRB, HMGN1P32, HOXC4, SSX19P, NXPH4, NPFFR2, GLRA4, TMEM31, RP11-156J23.1, RP11-746M1.2, RP1-188K17.2, ACTRT2, CABP7, TNXA, OLIG1, GNG8, CHRNA5, IGFBPL1, AMBN, HOXB8,
RP1-73A14.2, TRPC5, PCDHB2, OLIG3, PCDHGB6, RP11-290L1.6, HOXA1, DUXAP11, ELOCP20, PPP1R17, POU3F4, RP11-88I21.1, TRBV4-3, GPC3, SERAC1, SIM1, MRPL50P1, HMGN1P33, IFT57, EIF2AK3, DUTP4, EPHA7, RP11-561C5.1, FOXA2, RP11-135M8__A.1,
RP11-640I15.2, NEUROD6, EPS8L3, RP11-78F17.3, SSTR2, RP11-344E13.1, RHOXF1P2, P2RX2, AC090774.2, NIFKP8, SUSD2, CACNG6, SYT4, VXN, RP11-350D17.3, PCDHB16, ZHX1, NTF3, OR4G1P, SIGLEC28P, PCDHA6, OR7L1P, STRADB, PRKCG, RPL18P11,
RP1-138B7.6, DLL3, CHODL, ROBO2, ARSF, CTD-2526A2.5, KCNH6, NPHS1, EGR2, MYCLP1, CCDC183, BTG2, TMEM132E, INSM1, DLK1, KHDC3L, POM121L9P, FGG, CH17-8C20.5, RP11-363G10.3, GRK3, FGB, SOX21, UGT2A3, LBX1,
KRTAP4-1, RP11-83M16.3, SI, FABP1, AFP, REM2, MCC, OLFM4, CLCA1, CLXN, GPR33, ISX, TRAK2, DNAJB3P, RP11-83M16.4, SCARB2, DRC1, EIF3IP1, APOA4, HMGN1P13, CRIP1P1, DPP10, SLC6A5, PRDM1, AC009286.1,
GSX1, CLDN6, LMAN1, AC254995.1, DADB-110M10.7, XXBAC-BPG32J3.19, CTB-113I20.1, UGT2B17, HOXB9, CCKBR, RP11-325K19.6, PLPPR4, OTOF, KLF2P1, GDPD1, PHF21B, TBX10, APOBEC1, RYBP, TLR9, GFY, ARID3B, AF196972.4, PAX7, CH17-140K24.5,
TCAF1, CDK5R1, RGPD2, RP4-595K12.2, SYNGR4, AL109927.1, RERG, ISOC1, PCDHA12, KIRREL2, PEG10, ELAPOR2, CCDC6, CHRNB4, SVBP, GPR62, KIF12, SPAG1, BCRP9, CPT1B, GHC-602D8.2, RP4-801G22.2, AC009336.19, CERKL, DCT,
TRBV27, TP53INP2, INS, EVX2, UBE2J1, MARK3, CNGA3, ADAMTS20, CIB4, RBM22P1, OR4G3P, FOXG1, RCOR2, ODAD4, GNAI3, TM4SF5, SPTSSA, TRIM62, SMIM22, MAOA, GUCA2A, RP11-380I10.2, PRODH2, PLP1, TP53INP1,
TMED10P2, OTC, FAM162A, RP11-392A14.9, SKA2, RNASEH1P1, LHX5, KRT19P3, BMS1P13, GPR15, RIOK3, GALP, NLK, AC000041.8, ARHGEF25, LYZL1, PFKFB4, CFAP144, AC018641.7, DNAJC19P4, NHLH1, TPRX1P1, HMGB3P13, RSL24D1P5, AGR3,
CASP3, AL121657.4, TXNP4, RAD1P2, CH17-260O16.1, RND2, KLHL15, SIRT1, CXADRP2, ADAMDEC1, KCND1, MT-ND2, RP11-540B6.3, ZNF204P, OR7E22P, SULT1E1, TRAPPC13P1, RP11-445O16.2, PAGE2B, SLC16A9, INSYN2A, OR5BH1P, CBFA2T3, UBE2V2, RP11-160C18.2,
CBX8, DHRS7, CILK1, FGA, RNF186, CHRNA1, H1-0, SH2D3C, TMEM167A, CDKN2AIP, MEP1A, AZIN1, SUMO1P2, SLC22A23, ZNF702P, HOXA4, TAF7, PCNP, BCRP7, GUCY1A2, CFAP96, MTMR2, MUC13, PAGR1, C20orf96,
TSPAN8, ARL5B, SPTY2D1, APOA1, EPCAM, AP003385.2, PXT1, COG3, XKR7, ZNF669, RP11-490D19.11, RP11-478B11.2, CRISP3, IFNL2, AC005033.6, MTMR6, ONECUT3, INHBE, GSE1, AC010525.5, MYCL, DUSP5, RP11-34P13.16, GABBR2, DMBT1
